# TE-11

Organism: Homo sapiens
Source: Harmonizome dataset COSMIC Cell Line Gene CNV Profiles
Set type: cell line
Association: gene-cell line associations by copy number variation of gene across cell lines
Measurement: copy number variation by microarray

A immortal human esophagus-derived cell line cell that has the characteristics: Human cell line derived from esophageal cancer. Moderately differentiated squamous cell carcinoma. TKG0262(Deposited from Tohoku Univ.). (Cell Line Ontology, CLO_0051373)

High copy number (23):
- DHCR7 (7-dehydrocholesterol reductase)
- FLJ42102
- CPT1A (carnitine palmitoyltransferase 1A)
- MRPL21 (mitochondrial ribosomal protein L21)
- IGHMBP2 (immunoglobulin mu DNA binding protein 2)
- MRGPRD (MAS related GPR family member D)
- MRGPRF (MAS related GPR family member F)
- SHANK2-AS3 (SHANK2 antisense RNA 3)
- MIR3664 (microRNA 3664)
- TPCN2 (two pore segment channel 2)
- FADD (Fas associated via death domain)
- MIR548K (microRNA 548k)
- MYEOV (myeloma overexpressed)
- PPFIA1 (PPFI scaffold protein A1)
- FGF3 (fibroblast growth factor 3)
- CTTN (cortactin)
- ANO1 (anoctamin 1)
- FGF4 (fibroblast growth factor 4)
- FGF19 (fibroblast growth factor 19)
- CCND1 (cyclin D1)
- LTO1 (LTO1 maturation factor of ABCE1)
- SHANK2-AS1 (SHANK2 antisense RNA 1)
- SHANK2 (SH3 and multiple ankyrin repeat domains 2)

Low copy number (6):
- PACRG (parkin coregulated)
- PRKN (parkin RBR E3 ubiquitin protein ligase)
- DUSP21 (dual specificity phosphatase 21)
- DIPK2B (divergent protein kinase domain 2B)
- KDM6A (lysine demethylase 6A)
- HCG4B (HLA complex group 4B)
